Organism: Caenorhabditis elegans
Source: Gene Ontology annotations
Aspect: biological process
Evidence codes: IEA electronic annotation

Genes annotated directly (1):
- lonp-1 (Lon protease homolog, mitochondrial): involved in, IEA

GO term: oxidation-dependent protein catabolic process
The chemical reactions and pathways resulting in the breakdown of a protein or peptide by hydrolysis of its peptide bonds, initiated by the oxidation of one or more amino acid residues in the protein.
Identifier: GO:0070407
Synonyms: oxidation-dependent protein breakdown; oxidation-dependent protein catabolism; oxidation-dependent protein degradation; oxidation-dependent proteolysis; oxidized protein catabolic process
Parent terms: is a modification-dependent protein catabolic process
